Nicotinamide ribotide
Homo sapiens, Harmonizome dataset MW Enzyme Metabolite Associations

Link: https://www.kegg.jp/entry/C00455
Set type: metabolite
Association: protein-metabolite associations from low-throughput or high-throughput metabolomics studies
Measurement: association by data aggregation

Genes (9):
ENPP1, LIG1, NAMPT, NMNAT1, NMNAT2, NMNAT3, NMRK1, NT5C1B-RDH14, NUDT12
